ZNF70 (zinc finger protein 70)
Homo sapiens, ChEA3 tissue library, ovary

Content: genes co-expressed with the factor in samples of this tissue

Co-expressed genes (300):
ZSCAN22 SULT1B1 RP11-354K4.1 MIXL1 ZNF324B ORC4 FTO RPSAP48 GPR137C SLC4A1 HCG27 SLITRK5 FNBP4 TMEM182 FRMPD1 MAN1C1 TTC23 OR13I1P MTMR12 MTCO1P25 RPP14 C4orf36 TMEM78 HEMK1 LINC03042
KPNA5 GDPGP1 KCNJ2 TRIM22 TMEM213 PCDHB1 ZNF665 ZNF382 CFLAR ZNF726 MORC4 KCNAB3 CSNK1E PCBD2 TMEM45A GBP1P1 DHX37 NR3C2 TRMT10B TBCK RP11-308D16.2 SYMPK PACRGL PLEKHA3 RSKR
CACNA1D HYKK DLL4 KCNJ3 RP1-164F3.8 SLC47A2 ITK MLLT3 NCALD ZNF397 CACNA1A NADK2 ZNF835 ATAD3C GLIPR1L2 RBM47 HTN3 LRRC37A7P RP11-44M6.3 RP11-10O17.1 SSTR2 SCN2B TBX6 AC069063.2 GRAMD4P7
AC073551.1 AGO2 LPAR4 CLEC7A GTF2IRD2 CALHM5 RP11-38O23.4 LILRB5 SAG LRTOMT RP11-58E21.1 BCO2 INO80C DUX4L51 DUSP28 COL6A4P2 CDHR4 ZNF549 BIN2 TRBV12-4 AC110926.4 ZNF385C SLC25A45 ABR PDCD6IPP2
MS4A7 CTB-167G5.6 APOBEC3D ZNF544 SH2D3A TMEM266 PLEKHD1 TAS2R30 VPS33A IGFBP5 IGBP1P5 EIF3EP2 LILRB4 ART4 MTCO1P55 RPL6P27 DDX59 STMND1 L3MBTL4 PTPN6 USHBP1 AC009967.3 RP11-357K9.2 P2RX7 KCNMB3
RP11-162O14.1 RP11-162O14.2 ASPA TRIM24 LRRC69 RP1-232L22__B.1 HYCC2 AC004953.1 RP11-562A8.1 NIM1K PTPN18 KRT18P57 MYOCD MTND5P11 RBM22P2 RP11-568K15.1 PRR19 LILRA2 BCL7B DEFA10P CATSPER3 IL17RD AC011242.5 ZNF683 MTND4P16
EFHD2 OPA3 RP11-169L17.3 N4BP2L2 SLC35E3 NSRP1 OR51G2 CDKL1 MPHOSPH9 SLC25A48 TRIM6 PRR23C PAQR7 APOBEC3C KCNB1 SNRPD1 SLC6A3 SLC12A9 FSAF1 AC111200.2 TMEM169 HNRNPA3P6 ZNF101P2 SOCS7 NPAP1P2
MTRFR CHMP3 TERB1 CAPN3 RAD51D GPR35 RALGPS1 ENO1P3 SLC26A8 RP11-153M7.3 ZBTB8A ADAM3A ERCC4 SLC24A4 CATIP NUGGC MYO18A ZNF302 RSU1P2 SEC14L6 PTCH2 CFAP221 ZC3H11D ZNF646 ZNF483
TPTEP1 CFAP92 RBM22P1 ZNF688 RP11-514P8.6 HEPACAM ZIM3 UTY ZKSCAN3 IGBP1P3 SERF1A RP11-635O16.1 TUBE1 NOC2LP2 PGBD4 CICP27 MX2 CFL1P2 ACOD1 RP11-261C10.8 LRRC37BP1 TNPO1P3 FBXW10 RPL14P1 RP11-96L14.7
TCF25 SPARCL1 AC112198.1 CTSW PLA2G6 RASGEF1B HNRNPA1P5 DSTNP4 ONECUT3 MRLN RAC1P6 ZNF385D CTD-2057J6.2 GPM6A RP11-617J18.1 RP11-206P5.1 BTBD7P1 MDM4 RTL5 ENO1P2 CFAP54 PALMD CNOT7P2 MSNP1 PDE6A
OR10AB1P BTNL8 ACBD7 ZNF284 GEMIN6 REPS2 ALOX12P1 NAT8B TMEM212 DPY19L2P2 CHST12 SEMA4D RP5-828K20.1 RP1-292B18.1 FDPSP1 DGAT2 RPL23AP93 CXCL14 CCDC127 OR7E101P RPL32P3 RP11-793H13.10 CARD14 GJD4 AL049794.1
SLC5A9 TRMT9B CFAP97D1 LYPD5 AC009274.6 RP11-402K9.1 ACE3P CACNG8 CELF4 KDELR1 TMPRSS11BNL ZNF26 WHAMM NEUROD1 MYO15A FES FAR2P2 SLC38A6 PRAMEF2 RP11-277I20.3 AC005255.6 XRCC2 USP33 TRIM72 WDPCP
